Organism: Homo sapiens
Source: Harmonizome
Statements describing functions of genes distilled from biomedical publications

hypobetalipoproteinemia: ANGPTL3, APOB, LDLR, MTTP, PCSK9
serpentine: FSHR, MC4R, NOTCH2
pyrethroid: ABCB1, ABCG2, WNT10B
hypopharynx: EGFR, RARB, SOX2
  The portion of the pharynx that lies below the upper edge of the epiglottis and opens into the larynx and esophagus. (BRENDA Tissue and Enzyme Source Ontology, BTO_0001740)
saaociated: ACE, NOS3
galactosyl: GALT, UGT8
halogenated: PLA2G2A, POLB
hypercellular: CXCR3, JAK2
mir31s: MIR31, RHOA, SATB2
foramen: F2, F5, GATA4, NKX2-5
hyperalphalipoproteinemia: CETP, CRP, SCARB1
  An elevated concentration of high-density lipoprotein cholesterol (HDL) in the blood. (Human Phenotype Ontology, HP_0012184)
mir1915p: MIR191, RNU6-1
azide: HMOX1, NEU3
  Any nitrogen molecular entity containing the group -N3. (Chemical Entities of Biological Interest Ontology, CHEBI_22680)
s165: CDCA8, NDC80, NEK2
tyramine: BCHE, CHGB, DBH
mesangioproliferative: CAV1, CCR7, FGF2, PDGFB
p2y1p2y11: P2RY1, P2RY11
ultrafiltration: HGF, SERPINF1
alkb: ALKBH1, ALKBH5, ALKBH7, ALKBH8
  Catalysis of the oxidative demethylation of N1-methyladenine and N3-methylcytosine in DNA and RNA, with concomitant decarboxylation of 2-oxoglutarate and releases oxidized methyl group on N1-methyladenine and N3-methylcytosine as formaldehyde. (Gene Ontology, GO_0043734)
orphanin: NOS2, NOS3, NPPA, OXT, PNOC
longin: ANKRD27, TRAPPC4, VAMP7
pi5p4k: PIP4K2A, PIP4K2B, TP53
wobble: ALKBH8, MT-TA, MT-TK, MT-TM, POLI, TRMU
neuroserpin: APP, ELAVL4, OS9, PLAT, SERPINI1, THRB
aortoiliac: ACE, DKK1
masticatory: MYH1, TPM2
mirp2: KCNC4, KCNE3, KCNQ1
rorc2: FOXP3, IL17A, IL21, RORC, TGFB1
zonular: ADAMTSL4, C1QTNF5, GJA8, LTBP2
epilepticus: ATN1, LGI1, POLG, SCN1A, SERPINI1, SOCS1

Collection: GeneRIF Biological Term Annotations
